other
Homo sapiens, Harmonizome dataset GAD High Level Gene-Disease Associations

Set type: disease
Association: gene-disease associations curated from genetic association studies
Measurement: genetic association by data aggregation from genome-wide association and other genetic association studies

Genes (1370):
CFTR GJB2 ACE GSTM1 TNF GSTT1 NOS3 HLA-DQB1 XRCC1 GSTP1 APOE HLA-DRB1 SLC6A4 ADRB2 GJB6 IL10 MTHFR TGFB1 ERCC2 EPHX1 XRCC3 CYP1A1 IL6 F5 CYP2D6
IL1B TP53 VDR SLC26A4 IL1RN HFE DRD2 RET SERPINA1 SOD2 F2 OGG1 LTA CYP2E1 ESR1 ABCB1 COMT HTR2A CXCL8 AR IL1A IFNG LPL CAT COL1A1
TLR4 CYP2C19 ALDH2 RYR1 MBL2 AGT HLA-B CTLA4 XPC GNB3 CD14 MC1R ABO HLA-DQA1 APOB ICAM1 CYP17A1 NQO1 GJB3 CYP2C9 NAT2 SERPINA3 IL4R HMOX1 MMP9
NOS1 WRN SERPINE1 PON1 ATM DEFB1 CCR5 CLOCK ADRB3 OCA2 ERCC5 CYP2A6 CYBA ALAD MPO ADH1B SLC6A3 HLA-A ACTN3 TYR CYP3A5 ITGB3 COL1A2 KCNN2 DRD4
MMP3 MMP1 CETP VEGFA XPA F7 CYP1B1 NR3C1 TTR MEIS1 MAPT IL13 VHL CYP1A2 EDN1 APC LDLR CYP19A1 PRNP BCHE HIF1A UGT1A1 SPINK1 IL4 NDP
GC MTR NAT1 FBN1 FGB MAOA SOD1 ERCC1 KRAS HSPA1A HTR2C HLA-C NOS2 CASR APOA1 ENG PTGS2 TPMT EPB42 LEPR GFRA1 PPARG PPARA AGTR2 LIPC
MIF CCR2 GPX1 CBS ADRB1 KCNQ1 PHOX2B ADRA2A BCL6 ERCC6 VWF FGA IGF1 ADARB2 APOC2 JAK2 MEN1 PLAT INSR EDNRB KCNJ11 ADRA1A AMPD1 RAD51 BDNF
HBB BRCA1 SFTPD FGFR2 FGFR3 HEXA APEX1 CCL5 TRPC4 UGT1A4 PPARGC1A NFE2L2 AGTR1 UCP2 PTPRT DMPK CALCR IL2 ESR2 FAS UGT2B7 GCK OPRM1 SFTPA1 ITGA2
PSMB8 TAP2 NPY2R FMR1 NCOA3 FUT2 COL9A2 ITGB2 THBD COMP DRD5 ERCC4 APOC1 MEFV HSPA1B HSPA1L GP1BA HP IL12B SLC24A4 ASIP FUT3 GHR COL5A1 ICAM4
TPH1 TSHR LEP NPY COL2A1 SMAD4 MGMT BRCA2 ACVRL1 CRP TGFBR1 SFTPB IRS1 SCN5A TGFBI ADH1C UCP3 CCL2 GSTM3 NF1 NOD2 CNTNAP2 PON2 EPAS1 GJA1
CAPN10 LCAT TNFRSF1A TLR2 C3 HTR3B BLM COL3A1 CYP2C8 KCNQ4 ADGRG6 BMPR1A SFTPA2 CFH ADRA2C AGXT CNR1 SAMSN1 ATP7B ABLIM1 GCGR FAT3 PGR HNMT HTR1B
SCNN1B SCNN1A COL9A3 MC3R FGG MAOB CHRNA4 GDAP1 NBN MS4A2 SOD3 APOC4 APOC3 HTR1A NPHS1 UGT2B15 TOMM40 LCT EDN3 DMD MATN1 EDNRA P2RX7 MTRR IL10RA
WDR26 NRG3 FOLH1 UGCG PTGS1 ADH7 MCOLN1 KCNE1 G6PD SLCO1B1 TGFBR2 PER3 PER1 SFTPC ARSA HEXB HCRTR2 TGFB2 TIMELESS SCNN1G HLA-DPB1 ADAM33 HADHA GJB1 UGT1A9
UGT1A7 UGT1A3 HMGCR HTR5A PPARD SLC26A5 GCLC ABCC4 ABCC6 ABCC2 MLH1 ANGPT2 VPS41 MTNR1B POMC IRF4 KIT MAF CKM NR1I2 IL5 SLC45A2 GHRHR MSH3 FASLG
ABCB11 PMP22 GATA1 HTR3A BDKRB2 RDH5 DUSP4 TNFRSF11B CHST8 PHOX2A ITGA2B PTPN11 FCER1A TAP1 PLA2G6 PCSK1 MRPS35P1 AHRR XRCC5 XRCC4 SERPINB2 GSTZ1 DAOA NOTCH3 CSF1R
ATXN8OS PAH RGS6 SCN1A TYMS RETN GSTA1 PROS1 COL9A1 TH TF SULT1E1 EXT2 ABCB4 HERC2 LRP5 PTPN22 XBP1 IL18 SERPINA6 XK CRHR1 HESX1 PROCR IL33R
ERCC3 NPHS2 TAC1 CAMK2D RARA F12 NRL GCH1 CXCR4 PRSS1 RB1 TNXB HCRT SELENOP COL18A1 PLAU LMNA APOH ECE1 EVC2 SLC40A1 COL11A1 COL11A2 ELN RORA
SCGB1A1 IL12A CYP21A1P AK1 MME MMP8 MMP2 DUT PARP1 CD86 PDGFB KCNH2 MYCN SDHB SDHD ADRA1B GSTO1 TGM1 GRIK2 CBR1 ANXA5 USH2A SHBG EGLN1 RP1
PAPSS2 GGH LPA PSEN1 SPARC GALT TPH2 TWIST1 MICA FGF9 SGCD PRDM1 ABCA1 SPON2 SURF1 CHRNB2 ATP2A2 MRPL50P1 ATP1A1 NRXN1 CLCN1 CLCN5 CHD1L AVP FN1
RHO IL6R SHH CX3CR1 CRX CRH PSCA CSNK1E KCNIP4 PER2 CACNB2 KIAA0319 IRS2 IARS1 FGFR1 CRY2 GYPA CCT7 CTNNB1 PALD1 GDNF UGT1A LILRB4 DPYD HSD3B2
APOA2 CACNA1H CACNA1A PAX1 UCP1 NCOR2 ALS2 FAM3C WT1 SQSTM1 SOX10 C4A GFRA2 UGT1A8 UGT1A6 MUC1 CTHRC1 AKR1C4 PPARGC1B KITLG SLC26A2 PEMT BNIP3 EGFR CDH9
SMN1 SLC6A2 MUTYH MYO7A TGFBR3 RAD23B CCKAR UPK3A LHCGR FLT3 LTC4S MECP2 PKNOX1 BLMH LIPE TRIO MTNR1A GGT1 PTPRD PTPRC TFPI MBD4 PAK1 FCGR2A CERT1
MSX2 IL3 TLR9 SNCA ARNT SLAMF1 A2M EXOC3L2 CDKN2A ATP2B1 TACR2 TACR1 C6 CP IL1R1 IGF1R MGC12916 HNF1A GATA2 CCND1 FH F8 UGT2B4 HSPA2 PROC
IFNGR1 UGT1A10 DHFR SLC2A1 PDC ADD1 AANAT AVPR1A OTOF TCOF1 SPPL3 ITGA8 ITGA1 ITGA3 CHST2 ITGAX ITGAL ITGAM IGF2R NR1D1 PTCH1 CALM1 UPK1A HOXA13 TDG
MPDU1 ALPL NPC1 SELENOF TP53I3 MB RALBP1 ADRA2B SCHIP1 BRIP1 ODC1 IL18RAP EOMES FBXO11 FKBP1B PCNA PCSK2 CCNA2 MGP HLA-DMB GABBR1 IL20 IL24 XRCC2 XRCC6
BHMT FTL PLA2G2A BCL2 MTM1 SLC7A1 WWOX ADGRL3 SLITRK2 ROS1 ADIPOR2 GPC6 CYP2D7 THRB CDH23 RGS5 RGS3 RGS9 SOS2 SOS1 ALDH1B1 FANCC FANCA F13B PRTN3
CTSH CTSC TAGAP NRCAM MYO15A NFKBIE RPGRIP1 TP63 CRHBP CRNKL1 GSTA4 EPOR CNBP SLC23A2 HTR1D SCUBE2 PI3 AMT EPHA2 TG SLC4A4 SLC4A2 MAT1A CFAP61 RAD54L
GADD45G CCKBR LRP6 MSR1 CHRNA5 CHRNA3 FSHR RELN IGF2 CYP24A1 GLO1 COL6A1 LRRK2 NFKB1 NFKB2 IFRD1 DOCK2 NFATC2 NFATC4 PCDH15 FOS SEC14L2 KRT6A IL19 IL15
AKR1B1 DSC3 P2RY12 LMOD1 DRD1 TNFRSF10A HSD17B1 HSD17B2 HSD17B4 IL36R RFC1 ZFPM2 CDH12 SRA1 GAR1 FXN CHM DNMT1 TAC3 UGT8 UGT2B17 UGT2B11 APAF1 IGFALS JAK3
PRKDC F11 ZFPM1 AMOTL2 UBE3A AHR HHLA1 MTHFD2 KCNS3 SYNE1 SNTA1 TNR STK11 BMAL1 PRKCSH GJE1 HDAC9 PHKB CTNNA2 GABRB1 GABRB3 EDN2 TGFA SLC14A2 RGS17
OR10J1 LRPAP1 CNTF IGFBP2 IGFBP3 IGFBP1 IGFBP5 CYP8B1 BRD2 PCTP ABCG1 ABCG2 PKD1 ITGBL1 MATN3 NPPA STAT6 KRT5 KRT8 RPA3 RREB1 FBXO33 AS3MT AURKA CAV1
IL13RA1 TBPL1 MET HHIP KRT18 PKLR ACAA1 SMYD5 MTO1 HIP1 CYBB GPR50 LIG1 LIG3 IREB2 CBLIF CD177 F2R IHH HEMGN ECM2 CANX FZD4 FZD7 FZD8
ALOX5AP DISC1 POU3F4 TIMP3 TIMP2 PLOD1 ALDH6A1 TSN DLG2 ROM1 PAFAH1B2 GH1 F13A1 ETS1 CHRM1 MGAT1 PIN1 NPAS2 HS3ST3B1 GSK3B AKR1A1 VCAM1 KCNJ10 TFAM CLCA2
CLCA1 CYP20A1 AQP1 GCM1 LOC148696 COL5A2 SULT1C2 CD81 CD80 PTBP2 CGA ABCD1 KCNH3 HLA-DMA MSLN CLCNKB CYP7B1 FCAR CCNH INVS CDC25C CDC25B CDC25A POT1 ADRA1D
GSTO2 BARD1 SLC22A5 GLRA1 PADI4 PF4V1 TTF1 CBR3 MEST CPT2 PMS1 PMS2 SLC19A1 MYNN MMP12 MMP13 CDAN1 AHSG AMACR ERAP1 CSTF1 SERPINC1 HRAS UCHL1 EFEMP1
POLG POLB IL17F DMWD NLRP3 ASCL1 CD109 CRYBG2 NEUROD1 NRG1 SSPN APOA5 DBP DBT MNX1 PITX2 AXIN2 CD36 CD3E KAT2B ACADM GALE FCGR3A FCGR3B ALDH1A1
EYA4 TSC2 GALNT17 TRAF1 ESD GRM5 GRM7 HOXB7 CYP4B1 PRKY PFKFB1 ITPA WAS IL23R RNASEL FGF3 SGCE SGCZ CNDP1 TECTA EXOC4 ABCC1 PHB1 EPHB1 RYR2
MC2R ARHGEF28 IL18R1 SLC22A4 PRDM2 CLN6 RXRA RXRB ABCA6 ABCA7 ABCA4 ABCA5 ABCA3 RAD52 TPP1 SNTG1 MAP2K6 AIPL1 ETV1 ETV6 CYP27B1 SDK1 MTCL1 ATP1A2 DPYSL3
TMC1 HLA-DPA1 RAC2 RAC1 CLCN2 CLCN6 GALR1 MYO1F MYO1C BCR BMP4 TERF2 TERF1 RASSF6 PRDM16 PRDM15 MPL MPZ ADH5 ADH4 GRIN2A CYP26A1 HSP90B1 VSX1 DIO1
TPCN2 SLC37A4 HLA-DRB4 HLA-DRB5 RHD COLQ PEX26 NT5C GNAS FST CRYGD ICOS IDUA OR5V1 CDKN1C CDKN1B CDKN1A IGFBP6 S100A8 RPGR TIMMDC1 NUDT12 TFRC TFR2 ATP8B1
DTNA F9 MX1 CHL1 PLP1 RLN2 MDM2 CR1 BMAL2 AOX1 KCNE2 KCNE3 SERPINF1 CUBN MTAP SPP1 TPM3 TPM1 FBXW7 TOR1A GBA1 SLC3A1 FSCN2 RDH12 PRODH
MKI67 GPI BHLHE40 OXTR EPS8 IRS4 CXCL6 AVPR2 NAA10 LINC02880 BIRC3 CRIM1 ESPN OR12D2 SLC39A2 CA8 CA6 SEMA5A ZNF230 TGFB3 BORCS5 VRK1 NR2C2 SLC23A1 MYOM1
SNTB2 SNTB1 FLI1 KCNMB1 NAGS LITAF DIRAS2 SSTR3 ATN1 TNIP1 ATP1B2 FABP2 GABRA6 GABRA2 GRIA1 TLX3 MUSK SLC30A4 SLC30A1 SULT1A1 TYRP1 HSD3B1 NUDT6 MEF2C EPHX2
RPLP1 CSMD1 APOA4 NINJ1 SLC16A1 SLC16A2 SLC15A2 PAX3 PAX2 DDR1 MTTP HBA1 DCDC2 LMO2 GJB5 GJB4 CLSTN2 MATR3 TIAM1 GSTM4 OPRD1 CYP4A11 NRAP NF2 ATXN1
SCARB1 TRPC6 TCF7L2 TERT CASP6 CASP3 CASP8 CASP9 AKT1 KRT23 NCF2 KCNB1 IFNAR2 IRAK3 TNKS FTO MITF HGF WFS1 SMUG1 RAX GAA GFRA4 GFRA3 ADIPOQ
CRB1 TSG101 NXPH1 BTK TNFRSF6B HCRTR1 XDH DHDH GCDH CYP2A13 IGF2-AS AKR1C3 MC4R AFF2 EXO1 LRRTM1 ALOX15 ALOX12 LMAN1 PI15 ROBO1 TRB HTT PPP3R1 BNIP1
CDH1 FGD1 FGD3 SLC5A6 UCN NR1H4 ALDH4A1 FGF23 RENBP GCLM NR3C2 RAP1GDS1 MVK DEFB103A CYP11B2 OSBPL1A CD4 CDA AACS ABCC8 ABCC5 ABCC3 RAD23A AIP HRH2
HRH1 COL4A5 FOXL2 SMOC2 MYBL2 LOX PIGA HNF4G MLH3 CRY1 BAX P2RY2 GUCA1B ARHGDIB ANOS1 CES2 ERBB2 TAS2R38 FLG NKX3-1 DNMT3B DNMT3A DNMT3L PTEN NFIL3
COL10A1 RLBP1 LIPG IFI27L1 GABRB2 IL15RA ACHE PTPRE PTPRO APCS MBD2 VIP IRF3 IRF1 IRF6 UNG RAB15 PRKN TNFRSF1B HPRT1 DSG1 AGL MAX HMCN1 CTH
SCN4A CD46 CD40 FPGS PAK6 NUBP2 NUBP1 CLGN SMARCA2 ARHGAP5 ULBP1 MSX1 CYP3A7 CYP3A4 CXCL12 ZIC5 ACP1 UGT2B28 SIM2 MTMR2 SACS TACSTD2 CDK4 CDK5 CDK7
HAPLN1 RERG RB1CC1 TLR5 L1CAM GDF10 PGC RNPEP DEFB104A RUNX3 RUNX1 TBX6 MYO6 EGF SLC12A1 SLC12A2 GRHPR CCR3 CASP10 POLD1 GLI2 GLI3 BAK1 TACR3 SASH1
RECQL4 CHEK1 C2 C5 NFKBIA HIF1AN SOCS1 IL1R2 PTH PTS ARHGAP15 IL7R MSH2 MSH6 HCFC1 ZNF350 SOAT2 TINAG LTF UGT2A1 CSF2 CSF3 CNTN1 CNTN6 IQGAP2
BMPR2 CST3 NDN AIMP2 MYC MYB ALOX5 METAP1 DYSF GATA3 CCND3 INSIG2 HTR3D HTR3E HTR3C TEP1 CYP2A7P1 ADORA2A BHLHE41 SERPING1 CFC1 CMKLR1 TSPAN7 THBS4 THBS2
FOXC1 MASP1 IFNGR2 TFF1 TFF3 TMPRSS3 CSGALNACT2 LPIN1 SLC1A5 SLC2A9 SLC2A4 HUS1 CREBBP MLN FMO2 FMO3 FMO1 FMO4 FMO5 RHCE KCNQ3 HTRA1 TRPC1 TRPC5 SEC63
MYH7 MYH9 PHF11 CYP21A2 SYNGAP1 CMA1 CLDN14 PIM1 FKBP4 GPX3 GPX2 GPX4 RAG1 MYO5A STAT1 PDE4D BMPR1B ALDOB SULT1B1 SELE
